# NR2C2 (nuclear receptor subfamily 2 group C member 2)

Organism: Homo sapiens
Source: ChEA3 tissue library, prostate
Content: genes co-expressed with the factor in samples of this tissue

Co-expressed genes (300):
USP34, BIRC6, UBN2, BLTP1, ZNF621, USF3, DDX17, NKTR, INO80D, PHC3, ACVR2B, OGT, RBM33, ALMS1, CLASP2, ARID1B, PIKFYVE, TET2, SMG1, BRWD1, ATXN7, TNRC6B, DMTF1, WDFY3, ATAD2B,
BRAF, SETD2, HNRNPH1, ZNF587, ASH1L, ZKSCAN8, HOOK3, ZNF493, SPDYE16, LONRF2, GOLGB1, AFF1, ZNF638, WDR27, NPHP3, KMT2C, CFLAR, MYO9A, SOS1, MDM4, ABI2, MED13L, CRYBG3, SHPRH, AAK1,
ATM, CPLANE1, ZNF704, VPS13C, GOLGA4, RGPD5, CENPC, TSC1, HELZ, AGO3, RP11-274B21.1, AC024560.3, ZNF841, SMAD2, SON, MPDZ, ZNF141, MON2, ZNF587B, GK5, LPP, ZNF264, POU5F2, FBXL20, LRCH3,
ZKSCAN1, EFCAB13, SETD5, EP300, MBD5, HERC2P9, BRWD3, KAT6A, RREB1, UTY, VPS13D, ABCA5, RALGAPB, TAB3, TTC3, CCSER1, ZNF445, ATF7IP, EIF2AK2, FRYL, GPATCH2L, DPY19L3, ZNF37BP, RNF213, REV3L,
LATS1, ZNF160, KMT2A, DENND11, MAP3K2, MRTFB, KANSL1L, NFIB, INTS6, ZNF292, ZNF667, RICTOR, ZNF507, KANSL1, ZNF407, NHLRC2, RAPGEF2, ZNF814, MACF1, RGPD6, MDN1, RBM5, MGA, PPIP5K2, NSD3,
RC3H1, ZNF417, HERC1, RANBP2, CREBRF, N4BP2L2, SMG1P1, ZNF224, ZNF562, NFAT5, SECISBP2, USP49, LUC7L2, ELK4, B4GALNT2, ZNF721, ZBTB20, MYSM1, PPP1R9A, XRN1, UTRN, RP11-188C12.2, ATXN1, CFAP44, CAPN7,
HIPK2, ZNF506, GOLGA2P5, FARP1, CCDC66, RALGAPA1, ZNF528, L3MBTL1, AFDN, GCC2, RP11-124L9.2, ADGRV1, GARRE1, ZNF83, RAB11FIP1P1, ANKRD36, REL, CATSPER2, TIGD1, ENOSF1, NIPBL, SPICE1, BPTF, ZNF431, ANKMY1,
ZBTB37, PAPPA, ZNF483, CARINH, CHD6, SMG1P3, ERCC6L2, MPV17L, PSMD10P1, DOP1A, NOTCH2NLA, RUFY3, TP53BP1, CCDC14, MTMR10, NF1, CLMN, ZNF891, ZNF708, TYW5, POGZ, KIAA0825, TXLNGY, LRRTM2, FAM241A,
SLMAP, SLC22A5, HLA-DQA1, CHD2, DOCK5, RSPH3, MAPKAPK5, ATG2B, PHACTR2, N4BP2, ERVW-1, ZNF514, SENP6, PUS7L, ZNF69, NPIPB4, MAVS, POLR2J3, ZNF117, CSPG4P12, BCL2, ENTPD4, EFHC1, ZNF333, SCAF8,
NBPF9, PCNX1, ARL17B, PFN1P2, ZFP14, CEP68, ZBTB44, ARHGEF12, SYNE2, UNC5C, CCDC125, ZNF577, CDKL5, ZNF808, LIMD1, ZNF8, RBM28, TSHZ2, HYCC2, RSKR, ALPK1, DCAF16, BAZ2B, ZNF33A, IRGQ,
NOPCHAP1, FER, SFT2D2, ATXN3, SRRM2, REV1, GRK3, CLASP1, AKAP19, RORA, ARHGEF38, ERV3-1, ICA1L, PARD3B, MAGI1, ATP6V0A2, TUT4, HDAC4, TRIM33, NCOA6, DOCK4, ZNF26, ZNF611, SNX13, TBCK,
PCM1, ZBTB25, AC073333.1, CHD9, ZZEF1, DNAJC10, PHF3, ZNF233, DDHD1, SATB1, TVP23C, SMARCA2, PLEKHM3, STAG3L5P, MSI2, TARBP1, TTC14, ZNF552, PLEKHA5, CARF, SMAD4, LNPEP, UBAP1L, THADA, ZDHHC21
